microRNA set: Hand
Species: Homo sapiens
Database: miEAA, miRWalk Organs mature

microRNAs (15):
- hsa-let-7a-5p
- hsa-miR-10a-5p
- hsa-miR-125b-5p
- hsa-miR-155-5p
- hsa-miR-15a-5p
- hsa-miR-16-5p
- hsa-miR-17-5p
- hsa-miR-18a-3p
- hsa-miR-20a-5p
- hsa-miR-21-5p
- hsa-miR-29b-3p
- hsa-miR-448
- hsa-miR-503-5p
- hsa-miR-519c-3p
- hsa-miR-520h
